Organism: Homo sapiens
Source: miEAA, GO Annotations indirect mature

microRNAs (29):
- hsa-let-7e-5p
- hsa-miR-1303
- hsa-miR-1304-3p
- hsa-miR-1915-3p
- hsa-miR-335-5p
- hsa-miR-3674
- hsa-miR-3929
- hsa-miR-4307
- hsa-miR-4330
- hsa-miR-4478
- hsa-miR-4726-3p
- hsa-miR-4732-5p
- hsa-miR-483-5p
- hsa-miR-548a-3p
- hsa-miR-548ae-3p
- hsa-miR-548ah-3p
- hsa-miR-548aj-3p
- hsa-miR-548am-3p
- hsa-miR-548aq-3p
- hsa-miR-548ar-3p
- hsa-miR-548az-3p
- hsa-miR-548e-3p
- hsa-miR-548f-3p
- hsa-miR-548j-3p
- hsa-miR-548x-3p
- hsa-miR-6764-5p
- hsa-miR-6832-5p
- hsa-miR-6840-3p
- hsa-miR-7977

microRNA set: protein localization to tricellular tight junction (GO:0061833)
